Porencephaly
Homo sapiens, DisGeNET, all sources

UMLS: C4082173
Class: Disease or Syndrome

Score 0.3 or more (2):
COL4A2, COL4A1

Score below 0.1, mostly text-mined (7):
AR, F5, LPA, TUBA1A, TP63, COLGALT1, IS1
